GO term: C5-methylcytidine-containing RNA reader activity
Species: Homo sapiens
Database: Gene Ontology annotations
Description: A protein adaptor that recognizes and binds an RNA molecule modified by C5-methylcytidine.
Identifier: GO:0062153
Parent terms: is a protein-RNA adaptor activity
Aspect: molecular function
Evidence codes: IBA biological aspect of ancestor; IDA direct assay

Genes annotated directly (4):
- ALYREF (Aly/REF export factor): enables, IDA PMID:28418038
- C1QBP (complement C1q binding protein): enables, IDA (has input PNPT1) PMID:39019044; IBA
- YBX1 (Y-box binding protein 1): enables, IDA PMID:31358969; IDA PMID:32015133
- YTHDF2 (YTH N6-methyladenosine RNA binding protein F2): enables, IDA PMID:31815440
